Relations of Homo sapiens IGFBP4 in curated interaction databases, through Pathway Commons

IGFBP4 interacts with ATXN3 (IntAct) [PMID 32814053]; BAG6 (IntAct) [PMID 32814053]; BMP1 (BioGRID) [PMID 33961781]; CETN3 (BioGRID) [PMID 33961781]; DMWD (IntAct) [PMID 32814053]; FBXO45 (BioGRID) [PMID 33961781]; FGFR3 (IntAct) [PMID 32814053]; GNRH2 (BioGRID) [PMID 11068878]; GNRHR (BioGRID) [PMID 11068878]; GRN (IntAct) [PMID 32814053]; GSN (IntAct) [PMID 32814053]; HK2 (BIND) [PMID 11068878]; HK3 (BIND/HPRD) [PMID 11068878]; HSP90AB1 (BioGRID) [PMID 27684187]; HTT (IntAct) [PMID 32814053]; IGF1 (BIND/IntAct/DIP/BioGRID/HPRD) [PMID 7683646, 9722589, 10407151, 15642270, 16924115]; IGF2 (BIND/IntAct/BioGRID/HPRD) [PMID 9722589, 10407151, 31467278, 33961781]; IGFBP1 (IntAct/DIP) [PMID 16924115]; IL17RA (BioGRID) [PMID 33961781]; IMPDH2 (BioGRID) [PMID 27684187]; KDM1A (IntAct/BioGRID) [PMID 23455924]; KIF1B (IntAct) [PMID 32814053]; KLF11 (IntAct) [PMID 32814053]; KLHL13 (BioGRID) [PMID 33961781]; KLHL22 (BioGRID) [PMID 33961781].
IGFBP4 interacts with KLHL26 (BioGRID) [PMID 33961781]; KLHL9 (BioGRID) [PMID 33961781]; LONP2 (BioGRID) [PMID 33961781]; LRP6 (IntAct/DIP) [PMID 18528331]; MEGF8 (BioGRID) [PMID 33961781]; MYCBP2 (BioGRID) [PMID 33961781]; NISCH (BioGRID) [PMID 33961781]; NOTCH1 (BioGRID) [PMID 33961781]; NOTCH2 (BioGRID) [PMID 33961781]; NUDT12 (BioGRID) [PMID 33961781]; P3H3 (BioGRID) [PMID 33961781]; PAPPA (HPRD) [PMID 9751498]; RPL13 (BioGRID) [PMID 27684187]; RPL3 (BioGRID) [PMID 27684187]; SBDS (BioGRID) [PMID 33961781]; SLCO1A2 (BioGRID) [PMID 33961781]; SPRED1 (IntAct) [PMID 32814053]; SPRYD3 (BioGRID) [PMID 33961781]; SUV39H1 (IntAct/BioGRID) [PMID 23455924]; TF (HPRD) [PMID 11297622]; TGOLN2 (BioGRID) [PMID 35696571]; TOR1A (IntAct) [PMID 32814053]; UBR2 (BioGRID) [PMID 33961781]; VWDE (BioGRID) [PMID 33961781]; WFS1 (IntAct) [PMID 32814053].